Organism: Sus scrofa
Source: Gene Ontology annotations
Aspect: cellular component
Evidence codes: IEA electronic annotation

Genes annotated directly (2):
- SCN11A (sodium voltage-gated channel alpha subunit 11): located in, IEA
- SCN10A (sodium voltage-gated channel alpha subunit 10): located in, IEA

GO term: C-fiber
The axon of a dorsal root ganglion cell that are responsive to pain and temperature. C-fibers are small in diameter (0.2-1.5 um) and unmyelinated.
Identifier: GO:0044299
Synonyms: C-fibre
Parent terms: is a axon
